Colon HCC-2998 BTO:0003322 HCC2998 NCI60
Homo sapiens, Enrichr library ProteomicsDB 2020

Set type: proteins with high abundance in a cell line or tissue by mass spectrometry
Resource: https://www.proteomicsdb.org/

Genes (185):
TSPAN8, SACK1G, KLC2, REST, DCP1A, GNPDA1, AHSG, RPL32, TRIM16, CRIP1, C9orf40, USP40, RBM47, YBX1, CCT4, PLXNA2, RPS29, SNX14, ABHD10, TWF1, WDR74, ANXA4, ACAA2, EPS8L3, KHK,
ARHGEF5, EXOC6, TOM1L1, NEDD4, VPS4B, FCER1G, PICK1, GART, RPS4X, HS1BP3, KIF5B, DARS1, NEK3, STARD13, UBL4A, TCP1, RGL2, ICA1, GCLC, PLEK2, MANSC1, SREBF2, TBX3, DDX49, ACY1,
OPLAH, ARHGEF35, LAD1, ARHGEF16, EPPK1, KRT19, CLIC1, PAFAH2, HEXB, CASZ1, XPNPEP1, NSUN6, AHDC1, PDXDC1, RHPN2, EPRS1, MED31, YWHAZ, ADAT1, RUFY3, PDRG1, JUP, GPN2, INTS15, ANKMY2,
EVI5, CDK4, SSBP1, CLCN3, LATS1, SBDS, SIK2, NDEL1, CINP, C1QBP, CSPP1, FBXO11, MAP7D2, KBTBD11, ERO1A, PHB1, TNRC6C, ITPKC, DHX32, ANAPC13, KRT20, RPL9P8, ITGB8, FBXL8, PRSS3,
DYNC1LI2, RNF126, VIL1, ESD, ATP6V1E1, RCN1, TNRC18, LMTK2, METTL2A, TPCN1, TUBA1C, GTF2H3, DDAH1, TTC4, PDIA4, LDHB, VGF, LYST, STK25, LGALS4, SRSF2, GALE, MYH14, QARS, DDC,
CADPS, LARP6, PHF12, POF1B, BARD1, CMPK1, ANXA13, MYO5B, NT5DC3, SACK1B, SERPINB6, FAAP100, CRYL1, GTF2IRD1, PYCR1, ARF5, FBXL17, GCC2, CKMT1B, CBFA2T2, ARHGAP39, GSTT1, AKT1S1, TRERF1, TMSB10,
CES2, GSTP1, ITFG2, PTMA, HLCS, PM20D2, AGAP1, RCCD1, PHF21A, TJP3, GNPDA2, TTC38, DECR2, PLS1, POLI, EPC1, ZBTB2, COBL, NABP2, BCOR, GALK2, FBLL1, TTC21B, USH1C, MACC1,
AGMAT, FPGT, PIBF1, COL6A1, CGREF1, MDH2, CDC42EP1, EIF4A1, MUC13, KDM6A
